Organism: Homo sapiens
Source: ChEA3, GTEx co-expression library
Content: the 300 genes whose expression follows the factor's most closely across GTEx samples

Co-expressed genes (300):
TSHR, LIPG, TG, IYD, PAX8, ZNF804B, SLC5A8, INPP5J, LINC02036, SLC26A7, PRTG, TPO, SLC26A4, NKX2-1, LNCNEF, NKX2-1-AS1, LINC01571, CRYGN, ZNF486, RMST, HIRA, LINC01508, RGL3, GOLGA8M, ZBED2,
PDE8B, NPNT, GRK1, MROH1, PKHD1L1, COL23A1, MIR3907, KLHL14, SNX1, HHEX, LCN12, EPOR, SLC12A8, HOOK3, PLEKHH1, DIO1, TPMT, BMP8A, LPCAT2, WDR72, ZNF114, PBX4, CPQ, CLN5, IVD,
C16orf89, PLVAP, LINC01444, SFTA3, ENTREP1, SLC4A11, DNAAF4, KCNJ16, DEFB131A, PRKX, SHISA2, GAL3ST3, PARM1, SDC2, SLC25A29, PLA2R1, IFT140, DUOX2, ATP13A4, TXNL1, VEGFA, GOLGA8Q, AFAP1L2, TMEM50B, SLC4A5,
RCBTB1, LINC00896, SNX22, CTSB, SLC17A5, LRP2, RAB11B, CALR, MPPED2, MUC15, SEMA3D, PLA2G6, TMED4, PDIA3, KCNC3, TFF3, MTCH1, MSANTD2, SCUBE3, PPP1R13B, TCERG1L, PEF1, SALL4, GFRA2, DIO2,
IFT25, ST3GAL1, PLPP3, HSP90B1, CROT, KNSTRN, SALL1, MBD6, KATNIP, AFF1, ISM1, ID4, PCSK2, APLP2, LRP8, RAG2, SUCNR1, RASSF4, OR11L1, LINC01886, GGT2P, RECQL5, TMT1A, CRABP1, PLEKHG4B,
MGAT4C, SNX5, ZNF737, FNDC1, TMEM267, TMEM147-AS1, SLC16A11, HSD17B4, PRDX1, LINC00336, SPRING1, CDC50B, WFDC8, AGRN, RIOX2, KATNAL2, DRC11, SORD, AKT2, PAPOLG, PPIL2, TCERG1L-AS1, RAP1GAP, DAPK2, SMAD9,
PTPN9, POLI, MBIP, LINC01806, MHENCR, DMRT3, CPAP, MARVELD2, RHPN1, TLE6, LUC7L2, MT1F, GOLGA8B, FLT4, AMELY, MNMIP1, TMEM243, FREM2, TRIB1, GGT3P, PCED1A, UBA1, MESD, GLCCI1, UST,
RTN4RL2, USP49, GLIS3, BCAM, OR2A1, TBL1Y, PATZ1, APTR, LINC01586, LIPI, PAX8-AS1, FGFRL1, WDR86, CYTH2, HEMK1, ZNF90, LINC01519, FSCN2, TBL1XR1, TSTD1, ATP8A1, PHF20L1, YY1, ITSN2, GOLGA8A,
ASAH1, CREB3L2, ADGRG1, MTERF4, PDIA4, TRMT9B, ARHGAP8, DUOXA1, ITPR3, ZMIZ1, DGKI, MIR135A2, GLIS3-AS1, CANX, CSGALNACT1, FAM167A, MMP15, EPM2AIP1, KDM1B, FRAS1, ATP1A1, LRRC75B, TDRP, FRMPD3, WDR6,
GOLGA8R, SLCO2A1, IL15, ZMAT1, IRS1, COL4A3, PPP6R3, TFCP2L1, RNF170, MAT2A, KDR, RAB36, IPCEF1, ACAD8, SPINT1-AS1, PGF, ZNF606, PGAP3, NEK8, PAN2, OR2A42, OR2T33, LINC01789, ST3GAL5, OSBPL3,
PABPC1L, FAAH, SLC39A10, STX12, DYNC2I2, ZNF512B, OCLN, ZFP62, TMEM184C, ZC3H7B, SPG7, MRPS25, C16orf46, HOOK2, SLC20A2, DUOX1, TMEM234, RBM19, UNC5C, SLC43A3, ZNF76, ABHD11, ESAM, PWRN3, ITFG2,
LINC01613, OR14A16, CCDC57, WWTR1-AS1, SCNN1A, PIGO, GALNT18, ZNF154, KRT7, PRPSAP1, GMEB2, RNF144B, NUPR1, PIGQ, ZYG11A, SREK1, EFCAB13, VSTM4, ZNF551, MANF, DDX31, BMP7, CAAP1, PLXNB1, FUBP3

Transcription factor: FOXE1 (forkhead box E1)
